# PARP1 (poly(ADP-ribose) polymerase 1) (part 2 of 2)

Organism: Homo sapiens
Source: TFLink, small- and large-scale evidence

Targets, continued:
MPLKIP, MPP2, MPP3, MPPED2, MPZ, MPZL1, MRAS, MRC1, MRC2, MRO, MROH2A, MROH7, MRPL1, MRPL11, MRPL13, MRPL15, MRPL16, MRPL19, MRPL21, MRPL27, MRPL28, MRPL3, MRPL30, MRPL38, MRPL39,
MRPL42, MRPL44, MRPL45, MRPL46, MRPL47, MRPL49, MRPL50, MRPL53, MRPL55, MRPL58, MRPL9, MRPS11, MRPS18C, MRPS21, MRPS22, MRPS25, MRPS28, MRPS30, MRPS31, MRPS34, MRPS5, MRPS7, MRRF, MRS2, MRTFB,
MSANTD2, MSANTD4, MSH5, MSI1, MSI2, MSL1, MSL2, MSL3, MSLN, MSMO1, MSMP, MSR1, MSTO1, MT-CYB, MT-ND1, MT-ND3, MT-ND4, MT-ND4L, MTA1, MTA3, MTARC2, MTBP, MTCH1, MTCL2, MTDH,
MTERF2, MTERF3, MTERF4, MTF2, MTFMT, MTFR1, MTFR1L, MTHFS, MTHFSD, MTIF2, MTLN, MTMR11, MTMR14, MTMR2, MTMR4, MTMR9, MTOR, MTR, MTRF1L, MTRR, MTSS2, MTUS1, MUC19, MUC22, MUC4,
MUS81, MUSK, MVB12A, MVD, MVK, MVP, MX2, MXD3, MXRA7, MYADM, MYBPC1, MYC, MYCBP2, MYCBPAP, MYCL, MYD88, MYDGF, MYEOV, MYG1, MYH10, MYH11, MYH13, MYH15, MYH9, MYL11,
MYL2, MYL5, MYL6B, MYL9, MYLK2, MYMK, MYNN, MYO10, MYO15B, MYO18A, MYO19, MYO1A, MYO1D, MYO1E, MYO5A, MYO9A, MYOF, MYOZ3, MYRFL, MYRIP, MYZAP, N4BP3, NAA30, NAA50, NAA60,
NAAA, NAALAD2, NABP2, NACA, NADK2, NAGK, NAGLU, NAP1L1, NAP1L4, NAPEPLD, NAPSA, NARF, NARS2, NAT10, NAT9, NAV1, NAV2, NAV3, NBAS, NBDY, NBEA, NBL1, NBN, NBPF1, NBR1,
NCAM1, NCAPD3, NCEH1, NCK1, NCKAP1L, NCOA3, NCOA4, NCOA7, NCOR1, NCOR2, NCS1, NDOR1, NDRG1, NDST1, NDST2, NDUFA10, NDUFA11, NDUFA13, NDUFA6, NDUFAF1, NDUFAF2, NDUFAF5, NDUFAF6, NDUFB1, NDUFB5,
NDUFS2, NDUFS8, NEB, NEBL, NECAB3, NECTIN4, NEDD1, NEDD4, NEDD4L, NEIL1, NEK11, NEK2, NEK6, NEK8, NELFE, NELL1, NELL2, NEMF, NEMP1, NEMP2, NES, NET1, NEU4, NEUROD1, NEUROD4,
NF1, NFASC, NFE2L2, NFE2L3, NFIC, NFIL3, NFKB1, NFKBIA, NFKBIZ, NFRKB, NFS1, NFYC, NGRN, NHLH2, NIBAN1, NIBAN2, NID1, NIF3L1, NINL, NIPAL1, NIPAL2, NIPAL3, NIT1, NKAIN4, NKAPD1,
NKD2, NKIRAS1, NLGN1, NLN, NLRP12, NLRP2, NME1, NME2, NME4, NME5, NME7, NME9, NMT1, NMT2, NOC4L, NOD1, NODAL, NOL12, NOL3, NOL4L, NOL9, NOP10, NOP56, NOPCHAP1, NOSTRIN,
NOTCH4, NOVA2, NOX5, NOXO1, NPAS3, NPB, NPBWR1, NPC1L1, NPEPPS, NPHP3, NPHS1, NPL, NPLOC4, NPM1, NPM3, NPR1, NPW, NQO2, NR1I3, NR2C2, NR3C1, NR4A1, NR4A2, NR5A1, NRBP2,
NRDC, NRDE2, NRG2, NRG3, NRG4, NRGN, NRL, NRP1, NRROS, NRXN3, NSD1, NSD2, NSD3, NSF, NSFL1C, NSG2, NSL1, NSMCE2, NSMF, NSRP1, NSUN4, NSUN5, NSUN6, NT5C, NT5C3A,
NT5C3B, NT5DC2, NT5M, NTAN1, NTMT2, NTN1, NTNG1, NTRK2, NUBP1, NUBPL, NUCLEOLIN, NUDCD1, NUDCD2, NUDCD3, NUDT17, NUDT21, NUDT7, NUDT9, NUF2, NUMA1, NUMB, NUP107, NUP155, NUP188, NUP210,
NUP214, NUP35, NUP37, NUP50, NUP88, NUSAP1, NUTM1, NVL, NXPH1, NYAP1, OAF, OAS2, OAZ1, OAZ2, OAZ3, OBSCN, OBSL1, OCSTAMP, ODAD3, ODF2, ODR4, OGA, OGDH, OGDHL, OGFOD2,
OGFRL1, OGG1, OGT, OIP5, OLAH, OLFML2A, OLFML2B, OLIG3, OMA1, OMG, OPA1, OPRK1, OPTC, OPTN, OR10J1, OR10J3, OR10K2, OR13A1, OR13C9, OR1L8, OR2AP1, OR2G2, OR2L2, OR2T6, OR2W1,
OR3A1, OR4D1, OR4D2, OR52N2, OR52N5, OR5A2, OR5B21, OR5C1, OR5K4, OR5M1, OR5M10, OR6B2, OR6Y1, OR8G5, OR8I2, ORAI2, ORC2, ORC4, ORC5, ORMDL2, OS9, OSBPL10, OSBPL3, OSBPL5, OSBPL8,
OSBPL9, OSGIN1, OSGIN2, OSR2, OTOG, OTUD7B, OTULINL, OVCA2, OXCT1, OXLD1, OXR1, OXSR1, P2RX4, P2RX6, P2RY1, P2RY14, P2RY8, P3H1, P3H2, P4HA2, P4HB, PA2G4, PAAF1, PAAT, PABPC1,
PABPC1L, PABPC4, PACC1, PACS1, PACS2, PACSIN3, PAFAH1B1, PAFAH2, PAG1, PAIP1, PAIP2, PAK1IP1, PAK6, PALLD, PALS2, PAM, PAM16, PAMR1, PAN2, PANK1, PAPOLA, PAPPA2, PAQR4, PAQR6, PARD6A,
PARD6B, PARL, PARN, PARP10, PARP14, PARP2, PARP6, PARPBP, PATE2, PATE4, PATJ, PATL2, PAWR, PAX1, PAX6, PAX9, PBLD, PBX1, PC, PCBP2, PCBP3, PCBP4, PCCA, PCCB, PCDHA12,
PCDHA3, PCDHA9, PCDHAC2, PCDHB16, PCDHB2, PCDHB4, PCDHB8, PCDHB9, PCDHGA1, PCDHGA11, PCDHGA12, PCDHGA4, PCDHGB5, PCDHGB7, PCDHGC3, PCED1B, PCGF2, PCGF3, PCID2, PCLAF, PCLO, PCNX1, PCNX2, PCNX4, PCP2,
PCSK1, PCSK6, PCTP, PCYOX1, PCYT1A, PDCD10, PDCD4, PDCD6IP, PDE12, PDE1B, PDE2A, PDE4B, PDE4C, PDE4D, PDE4DIP, PDE5A, PDE6A, PDE6B, PDE6D, PDE7A, PDE8A, PDGFD, PDGFRB, PDGFRL, PDIA3,
PDIA4, PDK2, PDK3, PDLIM1, PDLIM7, PDPK1, PDS5A, PDSS1, PDXDC1, PDZD2, PDZD7, PDZK1, PDZRN4, PEA15, PEAR1, PECAM1, PECR, PELI3, PELP1, PEMT, PENK, PEPD, PER1, PEX10, PEX11A,
PEX11B, PEX12, PEX16, PEX19, PEX3, PEX5L, PEX7, PFDN1, PFDN5, PFKL, PFKM, PFKP, PGBD2, PGBD3, PGBD4, PGBDF, PGCKA1, PGLYRP2, PGM3, PGR, PHACTR1, PHAX, PHB2, PHC2, PHC3,
PHF1, PHF12, PHF13, PHF14, PHF19, PHF20, PHF20L1, PHF21A, PHF23, PHF7, PHGDH, PHKA2, PHKB, PHKG2, PHLDA3, PHLDB1, PHLDB2, PHLPP1, PHLPP2, PHPT1, PHTF2, PHYHD1, PHYHIP, PI15, PI3,
PI4KB, PIAS2, PIAS3, PID1, PIGA, PIGC, PIGG, PIGL, PIGO, PIGP, PIGQ, PIGW, PIGX, PIH1D2, PIK3AP1, PIK3C2B, PIK3CB, PIK3R4, PIK3R5, PIN1, PINK1, PIP4K2B, PIP5K1A, PIPOX, PITPNC1,
PITPNM2, PITRM1, PITX1, PITX3, PIWIL4, PJA2, PJVK, PKD1L1, PKD1L2, PKD2, PKHD1L1, PKIA, PKM, PKMYT1, PLA1A, PLA2G15, PLA2G6, PLAT, PLAU, PLCB1, PLCB2, PLCB4, PLCD1, PLCG2, PLCH1,
PLCZ1, PLD1, PLEKHA5, PLEKHA6, PLEKHA7, PLEKHB1, PLEKHF2, PLEKHG2, PLEKHG3, PLEKHG4, PLEKHG5, PLEKHG7, PLEKHH1, PLEKHH2, PLEKHM1, PLEKHM3, PLEKHN1, PLEKHO1, PLET1, PLGRKT, PLK2, PLK3, PLK4, PLLP, PLOD2,
PLPBP, PLPP5, PLPPR1, PLPPR4, PLRG1, PLSCR2, PLSCR4, PLSCR5, PLXDC1, PLXNA2, PLXNA4, PLXNC1, PM20D1, PM20D2, PMEL, PMFBP1, PMM2, PMP2, PMP22, PMS1, PNISR, PNKD, PNMA1, PNPLA2, PNRC2,
POC1A, POC1B, POC5, POFUT2, POGLUT1, POGZ, POLA2, POLB, POLD3, POLDIP3, POLE, POLE3, POLG, POLI, POLL, POLM, POLN, POLR1A, POLR1C, POLR1F, POLR2B, POLR2C, POLR2H, POLR3A, POLR3B,
POLR3C, POLR3D, POLR3E, POLR3F, POLR3K, POM121, PON3, POP4, POP7, POPDC2, POR, POU1F1, POU2AF1, POU2F1, POU3F2, POU5F1, POU6F1, POU6F2, PPARGC1A, PPARGC1B, PPBP, PPCDC, PPCS, PPDPFL, PPEF1,
PPFIA4, PPFIBP1, PPHLN1, PPIE, PPIH, PPIP5K2, PPM1A, PPM1B, PPM1D, PPM1H, PPM1J, PPM1L, PPOX, PPP1CA, PPP1R11, PPP1R12A, PPP1R12C, PPP1R16A, PPP1R1B, PPP1R1C, PPP1R26, PPP1R37, PPP1R42, PPP2CA, PPP2R1B,
PPP2R2C, PPP2R5B, PPP2R5C, PPP2R5D, PPP2R5E, PPP3CB, PPP3R1, PPP4R1, PPP4R3B, PPP6R1, PPP6R3, PPRC1, PPT2, PPTC7, PPWD1, PRAC1, PRAC2, PRC1, PRCC, PRCD, PRCP, PRDM10, PRDM11, PRDM15, PRDM7,
PRDX1, PRDX3, PRDX5, PRELID2, PRELID3B, PREPL, PREX2, PRG4, PRICKLE2, PRICKLE4, PRIMPOL, PRKAB1, PRKAB2, PRKACB, PRKAR1A, PRKCD, PRKCH, PRKCI, PRKCSH, PRKCZ, PRKD1, PRKD3, PRLR, PRMT5, PRMT7,
PROCR, PROS1, PROSER1, PROSER2, PRP4K, PRPF18, PRPF31, PRPF6, PRPF8, PRPH, PRPSAP2, PRR11, PRR14, PRR14L, PRR15, PRR18, PRR23B, PRR5, PRR5-ARHGAP8, PRR5L, PRRC2B, PRRC2C, PRRT1, PRRX1, PRSS16,
PRSS56, PRUNE1, PRXL2A, PRXL2B, PSAT1, PSD, PSEN2, PSG11, PSMA3, PSMB10, PSMB3, PSMB4, PSMB6, PSMB7, PSMB8, PSMB9, PSMC2, PSMC4, PSMC5, PSMD11, PSMD12, PSMD14, PSMD2, PSMD5, PSMD9,
PSME3, PSME4, PSMF1, PSMG4, PSPH, PSTPIP1, PSTPIP2, PTBP1, PTBP3, PTDSS1, PTEN, PTGER2, PTGER4, PTGES2, PTGR1, PTH2R, PTK2, PTK7, PTMA, PTP4A2, PTPN12, PTPN21, PTPN3, PTPRC, PTPRG,
PTPRJ, PTPRO, PTPRQ, PTPRR, PTPRS, PTRH2, PTRHD1, PTS, PUF60, PUM3, PURA, PVALEF, PWP1, PWWP2A, PXDNL, PXN, PXT1, PXYLP1, PYCR2, PYDC2, PYGL, PYGO1, PYM1, PYROXD2, PYURF,
QKI, QRICH1, QRICH2, QSER1, QSOX1, QSOX2, QTMAN, QTRT2, R3HDM2, RAB10, RAB11A, RAB11FIP2, RAB11FIP3, RAB11FIP4, RAB13, RAB14, RAB15, RAB17, RAB18, RAB20, RAB25, RAB26, RAB27A, RAB29, RAB2A,
RAB34, RAB35, RAB3C, RAB3GAP2, RAB3IP, RAB43, RAB44, RAB4A, RAB5IF, RAB7A, RABAC1, RABEP1, RABEPK, RABGAP1, RABGAP1L, RABL3, RABL6, RACGAP1, RACK1, RAD21, RAD23B, RAD50, RAD51, RAD51B, RAD51C,
RAD51D, RAD52, RAD54B, RAD9B, RADIL, RADX, RAF1, RAG1, RAG2, RAI1, RAI14, RALA, RALB, RALGDS, RALGPS1, RALYL, RAMP1, RAN, RANBP17, RAP1A, RAPGEF1, RAPGEF5, RAPGEF6, RAPSN, RARA,
RARG, RARRES1, RARS1, RASA1, RASA2, RASAL2, RASEF, RASGEF1A, RASIP1, RASL10B, RASSF2, RASSF4, RASSF8, RAVER1, RAVER2, RBBP4, RBBP5, RBBP6, RBCK1, RBFOX1, RBIS, RBL1, RBM11, RBM14, RBM17,
RBM19, RBM22, RBM23, RBM27, RBM28, RBM34, RBM39, RBM4, RBM4B, RBM5, RBMS1, RBMS3, RBMXL1, RBP3, RBPJ, RBPMS, RC3H2, RCHY1, RCL1, RCN1, RCN2, RCN3, RCOR3, RDH10, RDH11,
RDH16, RDX, RECQL4, REDIC1, REELD1, REEP3, REEP4, RELA, REN, REPS2, RER1, RERE, RETREG3, RETSAT, REXO2, REXO4, RFC1, RFC4, RFC5, RFFL, RFNG, RFPL2, RFTN1, RFX2, RFX4,
RFX7, RGL2, RGL3, RGMA, RGR, RGS12, RGS14, RGS16, RGS20, RGS22, RGS3, RGS5, RGS6, RGS9, RGSL1, RHBDD3, RHBDF1, RHCG, RHEX, RHOBTB1, RHOBTB3, RHOU, RICTOR, RIMS1, RIMS2,
RING1, RIPK3, RIPOR1, RIPOR2, RLF, RLIG1, RMDN1, RMDN2, RMDN3, RMI2, RMND5A, RNASE11, RNASEH2C, RNASEL, RND2, RNF10, RNF121, RNF13, RNF135, RNF145, RNF151, RNF157, RNF168, RNF170, RNF175,
RNF187, RNF213, RNF216, RNF222, RNF224, RNF41, RNF44, RNF7, RNPEP, RNPS1, RO60, ROBO2, ROBO3, ROBO4, ROCK1, ROMO1, ROR1, RORA, RP1, RPA1, RPAIN, RPAP3, RPGR, RPH3A, RPL10A,
RPL11, RPL12, RPL13A, RPL15, RPL18, RPL19, RPL22L1, RPL26L1, RPL27, RPL27A, RPL3, RPL32, RPL35A, RPL39L, RPL6, RPL7, RPL7A, RPL8, RPL9, RPLP0, RPLP2, RPN1, RPP21, RPP25L, RPRD1B,
RPRD2, RPS14, RPS15A, RPS17, RPS18, RPS2, RPS20, RPS21, RPS24, RPS26, RPS27, RPS6, RPS6KA2, RPS6KA4, RPS6KB1, RPS6KB2, RPS6KL1, RPS8, RPTOR, RRAD, RRAGA, RRAGB, RRAGC, RRAS, RRM1,
RRM2B, RRP1, RRP15, RSBN1, RSBN1L, RSKR, RSL1D1, RSPO2, RSPRY1, RSRC1, RSRC2, RTEL1, RTF1, RTF2, RTN1, RTN4, RTN4R, RTP4, RUBCN, RUBCNL, RUFY1, RUFY2, RUFY3, RUNX1T1, RUNX2,
RUSC1, RUSC2, RUVBL1, RUVBL2, RWDD2A, RWDD4, RXFP4, RXRA, RXRG, RYR2, S100A11, S100A12, S100A13, S100A14, S100A16, S100A2, S100A3, S100A8, S100P, S1PR2, SAC3D1, SACK1B, SACM1L, SAFB2, SAG,
SALL3, SAMD10, SAMD12, SAMD4A, SAMD8, SAMTOR, SAP30L, SAR1B, SARNP, SART3, SATB1, SAXO1, SAXO5, SAYSD1, SBF2, SBNO1, SCAF11, SCAF4, SCAI, SCAMP3, SCAMP4, SCAND1, SCAP, SCAPER, SCARA3,
SCARA5, SCARB1, SCARF2, SCCPDH, SCFD1, SCG5, SCGN, SCHIP1, SCIN, SCN2A, SCN3B, SCN5A, SCN8A, SCNN1A, SCO2, SCOC, SCPEP1, SCRIB, SCRN1, SCRN2, SCUBE2, SCYL2, SCYL3, SDC2, SDC4,
SDCBP, SDCCAG8, SDE2, SDF4, SDHAF3, SDHC, SDK1, SDS, SEC11A, SEC13, SEC14L1, SEC14L2, SEC14L4, SEC14L5, SEC16A, SEC22A, SEC22C, SEC23B, SEC24C, SEC24D, SEC31A, SEC31B, SEC61A2, SEC62, SECISBP2,
SECTM1, SEL1L, SELE, SELENBP1, SELENOH, SELENON, SELENOP, SELENOS, SELENOT, SELL, SELPLG, SEMA3B, SEMA3C, SEMA3D, SEMA3E, SEMA3G, SEMA4A, SEMA4B, SEMA5A, SEMA5B, SEMA6A, SEMA6D, SENP2, SENP5, SENP6,
SEPTIN1, SEPTIN10, SEPTIN7, SEPTIN8, SEPTIN9, SERF2, SERINC4, SERP1, SERPINB2, SERPINB6, SERPINE1, SERPINF1, SERPINH1, SERPINI1, SERTAD4, SET, SETD1A, SETD3, SETD4, SETD5, SETD9, SETDB1, SETDB2, SETX, SEZ6,
SEZ6L2, SF1, SF3A3, SF3B2, SF3B3, SF3B6, SFRP1, SFRP4, SFSWAP, SFT2D1, SFTA2, SFTPA1, SFXN3, SFXN5, SGCA, SGK3, SH2D1B, SH2D2A, SH2D3C, SH2D4B, SH2D6, SH3BGR, SH3BP1, SH3BP2, SH3BP5,
SH3KBP1, SH3RF2, SHANK2, SHARPIN, SHD, SHE, SHF, SHKBP1, SHLD1, SHMT2, SHOC1, SHPRH, SHROOM4, SIAE, SIDT1, SIDT2, SIGLEC15, SIGLEC7, SIK3, SIL1, SIN3A, SINHCAF, SIPA1, SIPA1L1, SIPA1L2,
SIRAL1, SIRT1, SIRT3, SIRT7, SIX1, SIX2, SIX4, SKA2, SKA3, SKAP1, SKIC3, SKIL, SLA, SLAMF1, SLC11A1, SLC11A2, SLC12A1, SLC12A2, SLC12A6, SLC12A7, SLC12A8, SLC13A3, SLC13A5, SLC15A3, SLC15A4,
SLC16A12, SLC16A3, SLC16A5, SLC16A7, SLC17A8, SLC17A9, SLC19A2, SLC19A3, SLC1A3, SLC1A6, SLC20A1, SLC22A10, SLC22A23, SLC22A31, SLC22A5, SLC22A6, SLC24A1, SLC24A5, SLC25A12, SLC25A13, SLC25A26, SLC25A3, SLC25A40, SLC25A44, SLC25A46,
SLC25A47, SLC25A48, SLC25A6, SLC26A2, SLC26A5, SLC26A6, SLC26A7, SLC26A8, SLC27A1, SLC27A3, SLC27A6, SLC28A1, SLC28A2, SLC29A1, SLC29A2, SLC29A4, SLC2A10, SLC2A11, SLC2A2, SLC2A5, SLC2A6, SLC33A2, SLC34A1, SLC34A2, SLC35B1,
SLC35B3, SLC35E1, SLC35E2B, SLC35F1, SLC35F2, SLC35F3, SLC35F4, SLC35H1, SLC36A1, SLC37A3, SLC38A1, SLC38A2, SLC38A3, SLC38A4, SLC38A6, SLC38A9, SLC39A10, SLC39A11, SLC39A12, SLC39A13, SLC39A4, SLC39A6, SLC39A9, SLC3A1, SLC41A1,
SLC41A3, SLC44A1, SLC44A3, SLC45A4, SLC46A1, SLC46A2, SLC47A2, SLC4A1AP, SLC4A7, SLC4A8, SLC50A1, SLC51A, SLC51B, SLC52A2, SLC52A3, SLC5A10, SLC60A1, SLC66A1LP, SLC66A3, SLC6A11, SLC6A15, SLC6A3, SLC6A4, SLC7A13, SLC7A6OS,
SLC8B1, SLC9A5, SLC9A9, SLC9B2, SLC9D1, SLCO1A2, SLCO1C1, SLCO2B1, SLF1, SLF2, SLFN11, SLFN12, SLFN12L, SLFN14, SLFN5, SLIRP, SLITRK3, SLITRK5, SLITRK6, SLTM, SLURP1, SLX4IP, SLX9, SMAD6, SMAGP,
SMAP1, SMAP2, SMARCA2, SMARCB1, SMARCC2, SMARCD1, SMARCD2, SMARCD3, SMC4, SMCO2, SMCO4, SMG1, SMG5, SMG6, SMG7, SMG8, SMIM13, SMIM30, SMIM32, SMIM8, SMOC1, SMTN, SMYD2, SMYD3, SMYD4,
SNAI1, SNAI2, SNAP23, SNAP25, SNAP47, SNAPC1, SNAPC4, SNCG, SND1, SNN, SNRK, SNRNP25, SNRNP40, SNRNP48, SNRPA1, SNRPB2, SNRPD1, SNRPD2, SNX10, SNX11, SNX13, SNX18, SNX19, SNX21, SNX22,
SNX24, SNX27, SNX31, SNX5, SNX8, SOAT1, SOD1, SON, SORBS1, SORL1, SORT1, SOX13, SOX5, SP2, SP7, SP9, SPACA6, SPACA9, SPAG1, SPAG16, SPAG17, SPAG5, SPAG9, SPARC, SPART,
SPATA17, SPATA19, SPATA20, SPATA24, SPATA7, SPATS2, SPATS2L, SPCS3, SPDEF, SPDL1, SPECC1, SPEF2, SPG11, SPG7, SPHK1, SPIC, SPIDR, SPINDOC, SPINK1, SPINK13, SPINK4, SPINT2, SPIRE2, SPOCK1, SPOP,
SPOUT1, SPPL2A, SPRED1, SPRR1B, SPRR2D, SPRR2F, SPRTN, SPRY2, SPRY4, SPRYD7, SPSB4, SPTA1, SPTAN1, SPTBN2, SPTLC2, SPX, SQLE, SQOR, SQSTM1, SRBD1, SRC, SRCAP, SRCIN1, SREBF2, SREK1,
SRGAP1, SRGAP2, SRGAP3, SRGN, SRL, SRP19, SRP54, SRPK1, SRPRA, SRRM1, SRRM2, SRRM3, SRRM4, SRSF11, SRSF3, SRSF5, SS18L1, SSBP4, SSH1, SSH2, SSPOP, SSR1, SSR2, SSR3, SSRP1,
SSTR1, SSTR5, ST18, ST3GAL1, ST3GAL2, ST3GAL4, ST6GAL1, ST6GALNAC2, ST6GALNAC4, ST6GALNAC6, ST7, ST8SIA1, STAC2, STAG1, STAG3, STAM, STAM2, STAMBPL1, STARD10, STARD3, STARD3NL, STARD4, STAT6, STAU2, STBD1,
STC1, STEAP1, STIL, STIM2, STK11, STK11IP, STK17A, STK32C, STMN3, STMP1, STN1, STOML2, STON2, STPG1, STRADA, STRADB, STRBP, STRIP1, STRN3, STT3A, STT3B, STUB1, STX16, STX16-NPEPL1, STX17,
STX18, STX1A, STX1B, STX6, STX7, STXBP1, STXBP5, SUCLG2, SUCO, SUGCT, SUGP1, SUGT1, SULF1, SULF2, SULT1A2, SUMF2, SUN1, SUPT4H1, SUPT6H, SUPT7L, SUPV3L1, SURF1, SUSD1, SUSD4, SVIL,
SVIP, SVOP, SVOPL, SWI5, SWSAP1, SYAP1, SYBU, SYCE3, SYCP2, SYCP3, SYN1, SYN2, SYNE2, SYNE3, SYNGAP1, SYNGR1, SYNGR2, SYNJ1, SYNPO, SYNPR, SYPL1, SYPL2, SYT12, SYT13, SYT14,
SYT7, SYTL1, SYTL2, SZT2, TAAR2, TAB1, TAC4, TACC1, TACR2, TAF15, TAF1A, TAF1B, TAF1C, TAF1D, TAF2, TAF5L, TAGLN, TAGLN2, TANC1, TANC2, TAOK1, TAOK3, TAP2, TAPBP, TARBP1,
TARBP2, TARS2, TARS3, TAS2R1, TASOR, TASP1, TAT, TATDN3, TAX1BP1, TBC1D10B, TBC1D12, TBC1D15, TBC1D16, TBC1D17, TBC1D19, TBC1D2, TBC1D29P, TBC1D31, TBC1D5, TBC1D7, TBC1D9B, TBCCD1, TBCE, TBK1, TBL1X,
TBL1XR1, TBL2, TBX19, TBX5, TC2N, TCAIM, TCEA1, TCEA2, TCEANC2, TCERG1, TCF12, TCF24, TCF25, TCF3, TCF4, TCF7, TCF7L1, TCHP, TCIRG1, TCN1, TCOF1, TCP11L1, TCP11L2, TCTN1, TDP1,
TDRD10, TDRD5, TDRD6, TDRD9, TDRKH, TECPR2, TEDC1, TEFM, TEKT3, TENM2, TENM4, TENT2, TENT4B, TESK1, TESMIN, TEX14, TEX2, TEX38, TEX53, TF, TFAP2A, TFB1M, TFCP2, TFDP2, TFE3,
TFEB, TFF3, TFIP11, TFPT, TG, TGFB2, TGFB3, TGFBR3, TGFBRAP1, TGIF2, TGM1, TGM2, TGS1, THAP2, THAP4, THBD, THBS1, THBS3, THEM4, THOC1, THOC3, THRA, THUMPD1, THYN1, TIGD4,
TIGD7, TIMD4, TIMELESS, TIMM13, TIMM17A, TJP2, TJP3, TKFC, TLCD3B, TLCD4, TLCD4-RWDD3, TLE1, TLE3, TLE5, TLK2, TLL2, TLN2, TM2D3, TM9SF2, TM9SF3, TMBIM1, TMBIM4, TMBIM6, TMC4, TMC6,
TMC8, TMCC1, TMCC2, TMCC3, TMCO1, TMCO4, TMED10, TMED4, TMED5, TMED9, TMEM101, TMEM106C, TMEM117, TMEM119, TMEM120B, TMEM128, TMEM129, TMEM131, TMEM131L, TMEM132A, TMEM139, TMEM14C, TMEM161B, TMEM165, TMEM167A,
TMEM170A, TMEM175, TMEM178B, TMEM179, TMEM179B, TMEM183A, TMEM184A, TMEM196, TMEM212, TMEM219, TMEM222, TMEM231, TMEM232, TMEM236, TMEM243, TMEM245, TMEM248, TMEM260, TMEM263, TMEM266, TMEM267, TMEM268, TMEM269, TMEM38B, TMEM39A,
TMEM40, TMEM41A, TMEM44, TMEM45B, TMEM52B, TMEM62, TMEM63A, TMEM63B, TMEM63C, TMEM64, TMEM67, TMEM68, TMEM69, TMEM70, TMEM79, TMEM82, TMEM8B, TMEM9, TMEM94, TMEM97, TMEM98, TMEM9B, TMOD2, TMOD4, TMPO,
TMPRSS13, TMPRSS2, TMPRSS3, TMPRSS7, TMTC1, TMTC4, TMX3, TMX4, TNC, TNFRSF9, TNFSF11, TNFSF8, TNIK, TNK2, TNNT2, TNPO2, TNRC6A, TNRC6C, TNS2, TOB1, TOB2, TOGARAM2, TOM1, TOMM20, TOMM40L,
TOP1MT, TOP2B, TOP3A, TOP3B, TOP6BL, TOPBP1, TOR1A, TOR1AIP1, TOR1B, TOR3A, TOX2, TP53AIP1, TP53BP1, TP53BP2, TP53I11, TP53INP1, TP53INP2, TP53TG5, TP73, TPCN1, TPD52, TPGS1, TPH2, TPK1, TPM1,
TPM3, TPM4, TPP2, TPR, TPRG1, TPRKB, TPRN, TRA2B, TRABD2B, TRAF1, TRAF2, TRAF3IP3, TRAF4, TRAF6, TRAF7, TRAK1, TRAM1, TRAPPC11, TRAPPC2, TRAPPC2B, TRAPPC9, TRAV18, TRBV5-1, TRBV5-5, TRDMT1,
TRDV1, TREH, TREX1, TRGJP, TRHDE, TRIB1, TRIM11, TRIM15, TRIM25, TRIM27, TRIM32, TRIM36, TRIM41, TRIM44, TRIM46, TRIM47, TRIM52, TRIM55, TRIM64C, TRIM7, TRIML2, TRIP12, TRIP13, TRIP4, TRMT1,
TRMT10C, TRMT112, TRMT1L, TRMT44, TRNAU1AP, TRPC4AP, TRPM1, TRPM2, TRPM7, TRPS1, TRPV4, TRPV6, TSEN15, TSEN2, TSEN54, TSFM, TSG101, TSGA10IP, TSHR, TSHZ2, TSKU, TSLIG1, TSLIG3B, TSNARE1, TSPAN1,
TSPAN17, TSPAN18, TSPAN19, TSPAN31, TSPAN4, TSPAN7, TSPAN8, TSPEAR, TSPO, TSPOAP1, TSPYL5, TSSK6, TSTD2, TTBK2, TTC12, TTC13, TTC14, TTC21A, TTC23, TTC3, TTC36, TTC4, TTC7B, TTC8, TTI1,
TTLL13, TTLL3, TTLL5, TTLL6, TTPAL, TTYH2, TUBA1B, TUBA1C, TUBB, TUBB4B, TUBB6, TUBD1, TUBG2, TUBGCP3, TUBGCP4, TUFT1, TULP4, TUT1, TVP23A, TVP23B, TWSG1, TXN, TXNDC11, TXNDC15, TXNDC9,
TXNIP, TXNL4B, TXNRD1, TXNRD2, TXNRD3, TYW1, TZMP1, U2SURP, UACA, UAP1, UBA1, UBAC2, UBAP2L, UBASH3A, UBASH3B, UBC, UBE2D1, UBE2D2, UBE2D3, UBE2D4, UBE2F, UBE2G1, UBE2I, UBE2K, UBE2N,
UBE2O, UBE2Q2, UBE2R2, UBE2T, UBE2U, UBE2V2, UBE2Z, UBE3B, UBE4A, UBFD1, UBL4B, UBL7, UBN1, UBP1, UBQLN4, UBR1, UBR2, UBR4, UBR5, UBR7, UBTD1, UBTF, UBXN1, UBXN2B, UBXN4,
UBXN7, UCHL3, UCK2, UCN, UCP3, UFC1, UFSP2, UGGT2, UGT1A1, UGT1A10, UGT1A5, ULK2, UMODL1, UNC13A, UNC13B, UNC13C, UNC13D, UNC45A, UNC45B, UNC5C, UNC79, UNK, UNKL, UPF1, UPF2,
UPF3A, UPRT, UQCC1, UQCC3, UQCC5, UQCC6, UQCRB, UQCRH, URGCP, URGCP-MRPS24, URM1, USE1, USP10, USP13, USP15, USP16, USP2, USP21, USP28, USP3, USP30, USP31, USP34, USP38, USP40,
USP42, USP43, USP44, USP46, USP50, USP54, USP6NL, USP7, UTP15, UTP18, UTP23, UTP25, UTP3, UTP4, UTP6, UTRN, UTS2B, UVSSA, UXT, VAC14, VAMP1, VAMP8, VANGL2, VAPA, VASH2,
VAT1, VCL, VDAC1, VEGFA, VEPH1, VEZT, VGLL4, VILL, VIM, VIPR1, VIRMA, VKORC1, VMA12, VMP1, VN1R2, VPREB1, VPREB3, VPS11, VPS13B, VPS13C, VPS13D, VPS18, VPS25, VPS28, VPS29,
VPS35L, VPS37B, VPS37C, VPS39, VPS41, VPS45, VPS51, VPS72, VPS8, VRK1, VRK3, VSIG10, VSNL1, VSTM2A, VSTM4, VSX1, VTI1A, VTN, VWA1, VWA5A, VWA5B2, VXN, WAC, WARS1, WASHC4,
WDFY3, WDR20, WDR24, WDR31, WDR36, WDR41, WDR43, WDR45B, WDR46, WDR49, WDR5, WDR55, WDR59, WDR6, WDR64, WDR72, WDR73, WDR74, WDR82, WDR93, WFDC1, WFDC8, WHR1, WHRN, WIF1,
WIPF1, WIPF3, WIPI1, WIPI2, WLS, WNK2, WNK4, WNT10B, WNT2B, WNT3, WNT7A, WSB1, WT1, WTAP, WWC1, WWP1, WWP2, WWTR1, XCR1, XIAP, XPC, XPNPEP1, XPO1, XPO4, XPO5,
XPO6, XPOT, XPR1, XRCC4, XRCC5, XRN1, XXYLT1, XYLT1, YAP1, YARS1, YEATS2, YIPF3, YIPF7, YKT6, YLPM1, YPEL2, YWHAE, YWHAZ, YY1, YY1AP1, ZAP70, ZBBX, ZBED2, ZBED3, ZBTB14,
ZBTB20, ZBTB21, ZBTB26, ZBTB3, ZBTB35, ZBTB39, ZBTB40, ZBTB41, ZBTB44, ZBTB47, ZBTB6, ZBTB7B, ZBTB7C, ZC2HC1A, ZC2HC1C, ZC3H11A, ZC3H3, ZC3H6, ZC3H7A, ZC4H2, ZCCHC14, ZCCHC24, ZCCHC7, ZCCHC8, ZDHHC11,
ZDHHC11B, ZDHHC16, ZDHHC17, ZDHHC19, ZDHHC21, ZDHHC5, ZDHHC6, ZDHHC8, ZFAND1, ZFAND2A, ZFC3H1, ZFHX4, ZFP14, ZFP36L1, ZFP37, ZFP57, ZFP69B, ZFPM2, ZFTRAF1, ZFYVE19, ZFYVE26, ZFYVE27, ZFYVE28, ZHX1, ZHX1-C8orf76,
ZHX3, ZKSCAN2, ZKSCAN8, ZMYM2, ZMYND11, ZMYND12, ZMYND8, ZNF10, ZNF106, ZNF107, ZNF12, ZNF148, ZNF165, ZNF18, ZNF180, ZNF197, ZNF20, ZNF200, ZNF207, ZNF22, ZNF222, ZNF223, ZNF23, ZNF234, ZNF248,
ZNF25, ZNF251, ZNF263, ZNF267, ZNF28, ZNF292, ZNF3, ZNF318, ZNF32, ZNF335, ZNF33B, ZNF350, ZNF365, ZNF391, ZNF394, ZNF396, ZNF398, ZNF410, ZNF418, ZNF420, ZNF432, ZNF444, ZNF451, ZNF461, ZNF462,
ZNF479, ZNF484, ZNF491, ZNF503, ZNF518A, ZNF536, ZNF540, ZNF550, ZNF568, ZNF573, ZNF580, ZNF581, ZNF584, ZNF587B, ZNF592, ZNF596, ZNF605, ZNF607, ZNF608, ZNF609, ZNF611, ZNF613, ZNF614, ZNF615, ZNF618,
ZNF620, ZNF622, ZNF627, ZNF638, ZNF646, ZNF649, ZNF662, ZNF664, ZNF668, ZNF678, ZNF682, ZNF687, ZNF688, ZNF691, ZNF692, ZNF704, ZNF706, ZNF707, ZNF708, ZNF710, ZNF721, ZNF736, ZNF737, ZNF75A, ZNF76,
ZNF764, ZNF768, ZNF770, ZNF774, ZNF776, ZNF782, ZNF785, ZNF79, ZNF791, ZNF821, ZNF829, ZNF830, ZNF839, ZNF84, ZNF843, ZNF846, ZNF852, ZNRD2, ZNRF1, ZP2, ZPR1, ZSCAN18, ZSCAN2, ZSCAN22, ZSCAN26,
ZSCAN31, ZSWIM2, ZSWIM8, ZWINT, ZYX
